Organism: Homo sapiens
Source: DisGeNET, all sources
Class: Disease or Syndrome

Score 0.1 to 0.3 (49):
TLR4, AGXT, ALOX12B, FAS, C4A, CD28, CCR1, CTLA4, HLA-B, HLA-DPA1, HLA-DPB1, IL10, IL12A, IL12B, KIF11, MEFV, NPM1, NUMA1, PML, PRKAR1A, PROC, PROS1, PRTN3, RARA, STAT3,
STAT4, STAT5B, SULT2B1, MLX, TGM1, TNFRSF1B, ZBTB16, KLRC4, ABCA12, PTPN22, ERAP1, BCOR, ALOXE3, NABP1, TBL1XR1, FIP1L1, SDR9C7, CYP4F22, IL23R, UBAC2, NIPAL4, IRF2BP2, LIPN, IL12A-AS1

Score below 0.1, mostly text-mined (20):
CRP, ACR, ALB, CD14, ACE, F5, IFI16, IGF1, IL6, MBL2, SERPINE1, PLAU, VEGFA, PADI4, PLA2G15, IFT122, ACSS2, SPG16, DHX40, ACCS

Disease: Gangrene
UMLS: C0017086
